Organism: Mus musculus
Source: miEAA, Cellular miRNAome Highly expressed mature

microRNAs (11):
mmu-miR-127-3p, mmu-miR-423-3p, mmu-miR-181a-5p, mmu-miR-92a-3p, mmu-let-7c-5p, mmu-miR-125b-5p, mmu-miR-191-5p, mmu-miR-22-3p, mmu-miR-222-3p, mmu-miR-99b-5p, mmu-miR-100-5p

microRNA set: Highly expressed in Annulus fibrosus cell
